Organism: Homo sapiens
Source: ChIP-Atlas target genes
Method: ChIP-seq peaks within 5 kb of the transcription start site, averaged over public experiments; at most 1,000 genes are listed

Genes ranked by mean peak score (13):
MAMDC2, SCGB1C2, SCGB1C1, CIMAP1A, LCN2, EMILIN2, ISG15, AGRN, RGPD2, RGPD1, COL23A1, DLG4, STIM1

Factor: NEUROD2 (neuronal differentiation 2)
